GO term: interleukin-4-mediated signaling pathway
Species: Sus scrofa
Database: Gene Ontology annotations
Description: The series of molecular signals initiated by interleukin-4 binding to its receptor on the surface of a target cell, and ending with the regulation of a downstream cellular process, e.g. transcription.
Identifier: GO:0035771
Synonyms: IL-4-mediated signaling pathway; interleukin-4-mediated signalling pathway
Parent terms: is a cytokine-mediated signaling pathway; part of cellular response to interleukin-4
Aspect: biological process
Evidence codes: IBA biological aspect of ancestor; IEA electronic annotation; IMP mutant phenotype

Genes annotated directly (6):
- IL4R (interleukin 4 receptor): involved in, IBA; IEA
- STAT6 (signal transducer and activator of transcription 6): involved in, IEA
- JAK1 (Janus kinase 1): involved in, IEA
- JAK3 (Janus kinase 3): involved in, IMP PMID:24280217; IEA
- STAT5A (signal transducer and activator of transcription 5A): involved in, IEA
- IL4 (interleukin 4): involved in, IBA; IEA
